Gene list: PMC4060771-170289.f1.pdf-383-ARID3A ARID3A
Species: Homo sapiens
Database: Enrichr library Rummagene transcription factors
Study: PMC4060771
Set type: gene sets mined from supplementary tables of open-access papers
Resource: https://rummagene.com/

Genes (42):
ABCA8 ACSM3 ALDH1A1 ANKRD37 ARHGEF28 ASB4 CA1 CA4 CDH3 CLIC3 DUSP4 EDN1 ENC1 FOXA1 GABRB2 GDF15 GRAMD1A GTF2IRD1 GUCA2A HOXA10 IGFBP2 LGR5 LYZ MB MMP7
NFE2L3 OLFM4 PGAP1 PNN PPP1R36 PPP5C RAD54B RETNLB SCIN SELL SLAMF1 SLC12A2 ST6GALNAC1 TBX3 TEAD4 TGFBI TNNC2
